situated
Homo sapiens, Harmonizome dataset GeneRIF Biological Term Annotations

Set type: biological term
Association: gene-biological term associations from literature-supported statements describing functions of genes
Measurement: association by literature curation

Genes (27):
- FGF4 (fibroblast growth factor 4)
- AQP1 (aquaporin 1 (Colton blood group))
- DSG4 (desmoglein 4)
- SOCS1 (suppressor of cytokine signaling 1)
- GRM3 (glutamate metabotropic receptor 3)
- MUC4 (mucin 4, cell surface associated)
- HCK (HCK proto-oncogene, Src family tyrosine kinase)
- COMT (catechol-O-methyltransferase)
- MSH2 (mutS homolog 2)
- MSMO1 (methylsterol monooxygenase 1)
- LMAN1 (lectin, mannose binding 1)
- CDKN2A (cyclin dependent kinase inhibitor 2A)
- PRKCD (protein kinase C delta)
- UHMK1 (U2AF homology motif kinase 1)
- MCRS1 (microspherule protein 1)
- ESR1 (estrogen receptor 1)
- RAMP2 (receptor activity modifying protein 2)
- CCL22 (C-C motif chemokine ligand 22)
- MYEOV (myeloma overexpressed)
- SELENOP (selenoprotein P)
- F8 (coagulation factor VIII)
- RAMP3 (receptor activity modifying protein 3)
- PSMD10 (proteasome 26S subunit, non-ATPase 10)
- LRRTM1 (leucine rich repeat transmembrane neuronal 1)
- FSHR (follicle stimulating hormone receptor)
- SLC41A1 (solute carrier family 41 member 1)
- CALCRL (calcitonin receptor like receptor)
